Gene list: Regulation of Myeloid Leukocyte Mediated Immunity (GO:0002886)
Species: Homo sapiens
Database: Enrichr library GO Biological Process 2026
Set type: genes annotated to a Gene Ontology biological process
Resource: http://www.geneontology.org/

Genes (9):
- ADGRE2 (adhesion G protein-coupled receptor E2)
- DNASE1L3 (deoxyribonuclease 1L3)
- SYK (spleen associated tyrosine kinase)
- DNASE1 (deoxyribonuclease 1)
- STXBP2 (syntaxin binding protein 2)
- LYN (LYN proto-oncogene, Src family tyrosine kinase)
- FES (FES proto-oncogene, tyrosine kinase)
- FERRY3 (FERRY endosomal RAB5 effector complex subunit 3)
- UNC13D (unc-13 homolog D)
